# H3K18ac_H9 (part 2 of 2)

Organism: Homo sapiens
Source: Harmonizome dataset Roadmap Epigenomics Histone Modification Site Profiles
Set type: histone modification site profile
Association: gene-histone modification site profile associations by modification of histone near gene in cell or tissue
Measurement: histone DNA-binding by ChIP-seq

Genes, continued:
ZNF777, ARL4C, PIM1, MRPL21, ARAP1, PNO1, APTX, NRBF2, ZNF264, WDR82, POLR3E, FOXK1, ZNF557, CENPH, DNA2, TMX2, NOA1, EIF3A, GAB2, WDR35, PTGDR, PPP1R14B, DYNLL1, FNBP4, WASF1,
CCDC43, SMNDC1, DCUN1D1, NFKBID, PNISR, PDAP1, BRWD1, STARD4, SF3B3, COX7A2L, SLC15A4, FHIP2A, RPP14, RELCH, SESN3, RASAL1, ZNF77, MAPDA, RNFT1, TIMM10, PCED1A, UEVLD, RPN2, SDF4, LMF2,
UBXN7, MRPL11, STRADA, GFOD1, SPAG5-AS1, RHOG, TWF1, GXYLT1, MIR639, HACD3, PLS1, MOSPD1, RHBDD1, FBXO32, HAAO, EGFEM1P, AIDA, SLC25A4, SDHAF2, EZH2, CEP126, GOT1, SCMH1, BRD9, DUSP16,
GINS3, MIR2110, SLC67A2, RILPL1, ARHGEF11, TMEM175, ACTR3, CROT, MIR4523, SCML2, TTC28-AS1, NUP85, DENND6A, FRG1, PIGU, GSTCD, HMCES, HACE1, SGTB, VGLL3, POLE3, CLK2, ZNF341, MYCN, LOC100506023,
PRECSIT, FUT1, FAAP20, GAREM1, COL13A1, GOSR1, DBI, ACBD3, SEC61A1, FOXL2NB, HMGCL, SLC66A1, PMS2P4, ASPH, SETD2, SPG21, SPMIP4, USP43, HIVEP1, AKAP7, SOS2, EFNA3, DHCR7, ASH2L, SPATA32,
NDUFA10, TMEM54, ZNF667, COX17, GRB7, HASPIN, ADRA1A, STEAP2, DHX36, SKAP2, ITGA6, LMCD1, GTPBP4, USP1, TRIP11, DEPDC4, GALNT7, RGL4, NUDT16L2P, VMA12, BDNF-AS, DUS4L, ANKRD49, TBC1D19, SNORD86,
ZNF354C, SAMD10, TADA3, NDUFA5, DPH3, CENPW, HSPB2-C11orf52, TFCP2, BUD31, GPR135, ANKRD26, FAM227B, ST3GAL6, FAAP100, C2CD5, CC2D2B, HMGCR, ALG2, AKIP1, RIPPLY2, MYO6, TATDN3, OTUD1, DHX9, KLF8,
DENND6B, TCTN3, EIF1B, RELA, ALOX5, RPL21, PAXBP1, INTU, PHYHIPL, YIPF3, ADPRH, PYGO1, TSN, ARL6IP4, TBCK, CUTC, MTRFR, ZNF684, ARB2A, SPTY2D1, DNAH11, RNU6ATAC, CCDC142, PGM1, TRIM17,
BTBD10, RPP25, ANXA4, MIR3184, MICOS13, NUF2, CCT3, TIGD4, RAB33A, ARNT, AP1G1, ARHGEF1, LCN2, PALMD, VKORC1, PDE6D, ZNF738, ZMAT5, HEMK2, PMS2P3, MAP4, TACR3, SUMF2, DEF6, MIR4442,
PRPS2, DNAJC27-AS1, MRPS2, FBXO34, ZNF275, GOLGA4, OTUD3, MAP4K4, ARFIP2, ACOT1, PRTG, CAMK2N2, ZNF619, IBTK, MIR196A2, CACNA1E, ZFP91-CNTF, RGL1, MELTF, C2orf76, C1GALT1, LRRC23, ZNF343, HYOU1, TXLNG,
DUSP10, RPUSD4, ANKRD16, AFTPH, GMPR2, HNRNPA1, FZD4, CXCL5, ERG28, CCDC28A, SNAPIN, FOXG1, MOBP, ZNF461, DMRTA2, DXO, PPIF, ZSCAN26, LRRC8A, SRP14, SMAP1, PSMD14, ATG12, SLC30A1, WDR62,
SNHG5, INIP, CHURC1-FNTB, POLG2, MLYCD, NR2E3, CDCA4, ATP5IF1, BTAF1, HIGD2B, PFAS, NOL12, ISL1, COMMD10, TEF, GRK4, CTR9, MIR3124, RAPH1, GART, ZNF622, MAPK3, C5orf15, UBR2, NUDT12,
MZT1, NOP56, ESPN, TBC1D9, LOC81691, ERAL1, C17orf75, NF1, U2AF1, SON, SRSF6, NEDD8, USH1G, CCT8, RCBTB2, BEND7, LOC100130691, FBXL19-AS1, SCAF8, EFHC1, HELQ, PLA2G12A, DNM2, LRIG3, TUBGCP3,
APLP2, GPR55, C1R, MMP16, SKIC3, UQCRB, ERCC8, CNIH3, POGZ, TTC17, GUF1, HLTF, METTL16, ACP6, P4HTM, ZNF561, TAF4B, GLUL, ZNF638, POC1A, FDX2, MOB1B, DDB2, AMZ2, NUDCD1,
CCDC50, GNAO1-AS1, TEX55, PTGS2, CARNMT1, TRHDE, C8orf33, ZNF614, LYSMD1, POPDC1, ENDOV, SLC25A40, SDHD, HMMR, SIRAL1, APOE, KLHL42, MAN2A1, DNAH10, BNIP1, COQ3, PRUNE2, DAP, FBXO4, HNRNPDL,
SLC25A36, ST7, HDAC6, MSRA, UBAC2-AS1, ARL6, COX10, NDUFV3, CYP39A1, GEMIN8P4, SCARB2, SH3GL2, VGLL4, TDP1, ANAPC11, SLC18A2, PDP1, CTSB, GLTP, CRY1, WDR43, HLA-E, BASP1-AS1, HMGB1, ADAM17,
RANBP10, ZNF274, SMYD4, STX16-NPEPL1, HES4, KDR, ZBTB40, FAM161A, LOC554223, THAP10, LENG9, ZNF184, MED7, SCAF4, DNAJC3, TRMT1L, SYBU, L3MBTL1, TBXA2R, YIPF6, SLIRP, WARS2, ZFTRAF1, PRELID2, HCG18,
NAT9, TFAM, PTP4A1, ANKRD24, POGLUT1, CT62, TSLIG3B, POU2F1, ETNK1, STT3B, TMED10, SRFBP1, ENPP1, ALKBH8, DNM1, ACO2, LEPROTL1, CDK13, NUBPL, MED19, KRT78, SMC4, MBIP, BET1, ABCA11P,
COXFA4, FAM20B, BEND6, GGN, ADAT2, GNG12, BTD, N4BP2L2, ASPM, LOC100131655, RHBDD3, CPOX, AMACR, THAP8, ZNF689, ZSCAN21, RBM5, PLPPR5, GNPNAT1, DHPS, PGAP1, AK2, TRAF2, MLANA, ASAH2B,
SLC25A5-AS1, RC3H2, MTX3, SLC35A2, MYO1E, ATF1, LMBRD2, RAB38, SLC27A6, TK2, ACAA2, DCBLD1, ZNF252P-AS1, MIR564, NCOA7, HMGN5, SPNS2, PRKAB2, TCP1, ZNF511, REC8, WNK2, RNF25, UCHL5, HNRNPK,
POU2AF3, TET2, IDE, GTF3C6, MIR1207, LDHB, RASAL2, ZRANB2, ATG4D, MSX2, RECK, MTREX, RBM42, ZFP36, ZNF302, FXR1, LCMT2, ZNF33B, MTMR10, ZNF555, ATG9A, COL4A6, SIRT1, ZFP42, CHD1L,
MIR4515, RUSF1, TMEM184C, HELB, TECR, CEP131, SORD, LOC100288069, MTRF1, TSPYL1, KIF2A, LOC100128682, SLC22A13, DNAAF19, TCP11L2, CHAMP1, UNC5D, GALNT8, TBL2, CRBN, SEPTIN7P2, ATP23, PXYLP1, INTS3, SPATA8,
FAM53C, SNX14, IFI35, PPP1R3D, ARL14EP, PRPF38B, COG2, ING3, ELK1, RFFL, UBE2T, PRDM10-DT, CYSTM1, MRPL47, KPNA1, MED17, NAALAD2, HSPA5, PPCDC, TRIAP1, LRRC40, MAF1, ARCN1, TCEAL4, SLC38A1,
TMBIM1, ELOVL3, SCD, VAPA, VMA22, TRNT1, ECH1, TMEM87B, TGOLN2, BLVRA, FUNDC2, BSN-DT, BABAM2, ATOX1, TAB1, ARL1, TNKS, XK, NOP16, RFXANK, CBLN3, SWAP70, NOL11, RPL21P28, CHST3,
SLC25A53, PTGES3, PDZRN3, DZANK1, C15orf40, CMSS1, BCS1L, PSMC6, ABCF2, NDRG4, CDHR1, ELAC1, ZNF394, TMEM68, ST20, SLC25A28, PTPRZ1, ALG6, MRPL37, MSANTD1, PLOD2, DDIT3, URB1-DT, MIR4665, HMCN1,
TBC1D2B, MIS18A, DKC1, RAD1, CDC7, NABP1, PSMA2, REEP5, ZNF544, EIF3J, RAP2A, BCAS2, PHLDA1, LAS1L, ALX1, NOL7, ESR2, POLR1D, MAP3K3, ATF7, MIR1249, STN1, EGF, RAB12, LOC344967,
DDX31, ZNF358, SLAIN2, HCG11, SNRPF, INTS8, SCGB1B2P, LINC00265, NRIP1, PIP4P1, COG3, ZNF441, MIR302A, TM7SF2, UROS, ARHGEF4, SPAG5, PDE3B, LHFPL3, EMC7, PLEKHO1, WDR41, CDK8, ACLY, PCNA-AS1,
PANK1, DOCK4, PNPLA7, RFC5, P3H1, ZNF829, LINC00652, PYGL, ZWINT, TRPC4, ZNF665, CARF, PARP2, AHR, FGF14-IT1, AOX1, JMJD1C, RPL14, SAMTOR, DUSP11, RNF4, POMP, SIGLEC7, ARMC10, ZNF428,
UBR7, CHURC1, HSP90B3P, CFAP210, MRPS12, TOB2, TRAM1, TMEM53, POLR3C, GDPD2, ZNF334, NHEJ1, ETF1, BCL2L11, HOMER1, FRMD6-AS1, FANCI, HLA-L, GPBAR1, MELK, TEX30, LNX2, SPTBN1, COPG2, SNRNP35,
ZNF146, SLC29A2, ANAPC16, SAMD12, ELL3, DYNLRB2, ACTR5, SMU1, JPX, HINFP, TTF2, CLCF1, RAB18, NPTX1, TMX3, OSGEPL1, MTFR1, XRCC2, BARD1, NINL, THAP2, SUZ12, SUCLG1, ZNF493, ZNF160,
GRIP2, RASA2, PEX5L, TLR5, H2AZ2, CTHRC1, TMC4, KIF24, RAC3, GCFC2, TGFBI, GPM6B, STK32B, SREK1IP1, NXN, EXOC2, ALDH4A1, DYNC1LI1, SMO, ZC3HAV1, SPTAN1, MAP1A, RPL22L1, ALPL, LOC728752,
TCAIM, KCTD5, NDUFB11, ANKRD12, SLC35F1, RAD51AP1, ATP2B4, INTS2, SASS6, ABCC1, TNFAIP1, CNTLN, PLEKHH2, NBR2, AP5Z1, GSTO2, ERP29, NFIL3, PDCD2L, SNX7, TEX264, FAM234B, BOLA3-DT, LOC100507462, NDUFB6,
WDR48, STOX2, EIF5, THEM6, ZNF174, BMS1, CHCHD6, POMC, DYNLT3, ZSCAN9, TRIM37, ZC3H12C, CSNK1G1, PHOSPHO2-KLHL23, TREX1, JPH2, KIF22, ADM5, PHF14, TOM1L1, PIH1D2, EAF1, TNFSF12, JMJD7-PLA2G4B, SERPINF1,
AGL, POLD2, TSC22D2, ATPAF2, TP53BP1, ALDH16A1, EAPP, PABPC4L, PLEKHB2, RNF32, CFAP300, CCL16, EFR3A, RPS15A, FZD7, TFEB, SNORA10, LINC00163, METAP1, RIMKLB, MED13, CYB561A3, KTN1-AS1, SYT17, MAK,
ARIH2, APPL2, MMS19, GLB1, SDF2L1, MARCHF10, AFF1, TMEM216, TOMM22, DCDC2B, RSPH1, SHPK, UNC50, FKBP8, KDM8, TBL3, FAM216A, MVD, PIBF1, TNFRSF11B, NANS, SRSF10, C1orf198, ZNF770, LAMTOR5,
KANK1, IGSF11, RNF217-AS1, ATP5MC2, APOC1P1, MRPS22, SPPL2A, SUGT1P1, ATG4C, UPF3A, ARNT2, PLEKHA3, GNAQ, LOC100270746, CA14, TAF1D, AUH, MRPL4, IGF2BP1, NHERF4, ZNF629, ELP1, ZNF300, LINC02908, UGT3A2,
TEX38, PRR14, PIGC, PAPOLG, EEF1AKMT2, POLD3, ZNF10, AK3, OVCA2, SH3GL3, MTFR1L, CDPF1, MARCHF6, NALF1, PTPA, NEU3, AAR2, MAP2K1, EIF1AX, DNAJA2, CAMSAP2, SOCS5, GRWD1, SNAPC3, TIMM44,
CAB39, LACC1, GNRHR2, RPAIN, FAM124A, NSUN7, ANKRD13C, SNORD116-2, SUMO1, MXD1, COA5, RSBN1L, NID1, ERGIC2, ABCE1, TTC21B, SPATA24, PLRG1, IRAK1BP1, EPHX3, ZFP69B, RHPN2, GPD2, DHODH, INTS9,
TMED1, PIP4K2B, ACAD10, SP4, MIR636, ECRG4, ERAS, ORC3, GPBP1, TNFRSF11A, G3BP2, KLHL27, MRPL45P2, SLC22A3, XAB2, ZWILCH, ZNF585B, SNRNP70, GREP1, ZBED8, FUNDC2P2, SMIM26, IRS2, TTC12, BCO1,
TUBE1, CD109, ZNF44, RSPH4A, HMGB2, DNAJA3, UBR1, MTOR, IL17REL, CLNS1A, FAM135A, CPNE1, KDM4D, CYFIP1, MED28, ZNF256, ZKSCAN8, ZAP70, C4orf36, OGT, VTN, CNN3, MIR497HG, IL10RB, H3C3,
SLC15A1, LZTFL1, CGGBP1, ZNF653, MAPRE3, ACTA1, TBCA, TXLNA, FAM47E, ZNF433, SNAPC1, UQCR11, EP400P1, ZNF488, CAT, MRAS, PPCS, ADD1, MRM3, SEPTIN7P9, NPAT, ASTE1, LOC100507391, CIT, RNF121,
YOD1, XRN2, ELMOD2, MBOAT2, FARSB, B3GALNT2, TSC22D1, P4HA1, STK33, GPN3, PPM1G, PCSK4, ANGEL1, IL17RE, SEMA5A, CFL2, SH2D6, OSBPL9, SETMAR, GOLGA7, FAM111B, SF3A2, STK38, DDX54, CHRNB4,
LOC100507564, ADPRM, SHMT1, EIF3M, HSD17B11, MNS1, MTHFS, LRRIQ3, ARMC12, CBLL1, NUP88, COPA, PVALEF, PIAS3, NDUFA11, GUSB, SLC25A46, GALM, SAP30, CFAP36, PDCD10, ACBD5, CIAPIN1, DPH5, C2orf68,
TMEM25, INTS6, PSMD13, SPRTN, ZNF317, FECH, ERCC6L, EIF4B, FUNDC1, FAM161B, DIS3, ZC3H3, PAK5, PLBD1, IFT70B, RSRP1, MTPN, SGK2, PRDM2, C9orf43, MGST3, SNRPG, SOST, CCT6A3P, WBP2,
SMURF1, NAP1L2, FBXL14, IFITM10, PIGP, EEF1G, BBLN, SNW1, YY1AP1, DHCR24, C1QTNF12, NCK1, FASTKD4, HAPSTR1, NUP205, MARCHF3, NPTN, LYSMD3, SERBP1, ACYP2, PYGM, FBXW2, TOP3A, SCARNA2, ZNF566,
SAMD4B, RBM12, PDGFD, TTC8, OGFOD3, NT5C3A, TXNL1, NDUFAF2, RWDD3, HYI, TMED9, TM2D1, PTK7, SNRPB2, ERCC6, SRSF7, SF3B5, APOOL, HEXA-AS1, RTL4, IP6K3, DBT, PRPF38A, SEC14L4, OXSR1,
XPOT, ZNF579, HSPE1-MOB4, KCTD9, ZNF584, PFKM, FAM222B, NDUFB9, RPP30, EEF1B2, CDC40, CCDC170, LILRA4, ST13, RPAP2, FLVCR1, MIGA1, SNRPC, FRMD5, PIEZO2, RTN1, NDEL1, C19orf53, ORC6, FLI1,
PIM2, PRRC1, ITPR2, ACTG2, MAB21L4, PDCL, CACYBP, KSR2, SEPHS2, HOOK1, RHOA, MIR3907, CD209, NCAPH, RAB11FIP3, HTATSF1, DDX25, MRPL35, SCN3B, TRAPPC2, LOC100133315, E2F2, INA, ZC3H13, ZNF687,
UAP1L1, KNTC1, CSAD, SLC35D4, MYH14, CTXN1, CD40, RSRC2, RNF141, C7orf25, GDI2, LRIG2, UCKL1, FOXRED1, FHIT, NUP42, FBF1, COL4A5, DHDDS, ESF1, ATG2B, LRRC1, H3C12, GALNT11, CEP44,
HILPDA, MIR129-2, CCT6A2P, H1-2, NDFIP1, PEX12, CELF1, TMEM230, GATA6, CEACAM20, ADD2, MDH1, SNX21, FOXL2, MKI67, SLC39A9, MBD1, HDAC1, DLST, UQCR10, KLHDC10, MAP1S, VIPAS39, YY1, AHI1-DT,
LAMC2, TMCO6, ATF7IP, MLN, TCFL5, MIR3936HG, CAMK2D, TRIM38, C2CD3, RALBP1, LRRC59, RIOK2, GOLGA3, NAP1L1, AP1S2, TAC1, GGCX, PLK1, TUBGCP5, MIR3687-1, BPHL, USP3, GLYR1, H2AC20, ZKSCAN7,
RNF113A, RPS24, MIR135B, ASCC3, UBLCP1, LUZP1, CTDSPL, MTRES1, HDGFL2, TBX3, MTF1, WRN, CAV1, CMTR1, EIF2S3, AK5, MON1A, GRK1, CSRNP2, RAB2B, C1QL2, AGO4, EGR4, MORN2, CFAP221,
INTS12, NR1D1, KLHL23, F3, CD2AP, RBM3, ERV3-1, FAF2, ZDHHC17, SERPINA12, CEP120, ANKRA2, OSBPL10, HNRNPH1, FLCN, IL17RA, RBX1, TMEM260, ZNF860, ZNF410, NIP7, MRPS6, ODAD3, SLC26A6, FAM8A1,
NADK, ZNF546, GABARAPL1, MRPS11, TMTC3, NAT10, KIN, NIPSNAP2, CCAR1, CAD, CST2, URB1, EPC2, IL11RA, JMJD7, VAMP1, RPL26L1, NRXN2, MIR302C, MIR3663, EXOC8, PLAC9, PRELID3A, MIR194-2, FAM110B,
PHOX2B, TSPAN16, TMEM43, CASP10, TMEM127, LINC00469, TCEANC2, ATP5MC3, CADPS2, ARL4D, IER5L, CD164, TAF5L, CD58, TIMM9, TNFAIP2, BLOC1S5, TOMM20, TRIM44, ZNF91, AARS1, IFT57, PPP3CC, TCF12, PLSCR1,
EMC3, BDKRB2, UGDH, FAM234A, HDAC2, ACOX1, MUC12, NFASC, DGCR8, TRIM2, RPRD2, DAP3, FMN1, SHROOM1, LOC100289361, ATG4A, RAB30, LKAAEAR1, SOAT1, ANKRD39, PRG3, NACC1, MIR3913-2, MTFMT, ZBTB1,
AKAP10, ADIPOR2, ATG10, BTBD9, CHM, YARS2, CPXM1, KCNQ3, YIPF4, TFIP11, P2RX6, SV2C, MIR423, BIRC5, SKAP1, TRAM1L1, NRAS, HEBP2, GPR19, SMAD5, DHX8, SNCAIP, PLK4, NSMF, PTGER2,
APC, NOC4L, RBBP4, TTC1, PPIA, FIGN, SUGT1, SLC41A1, ZNF25, TUBA1A, SPIRE1, MYLK3, AMIGO3, STXBP6, ASXL1, UBE2C, DES, RGS10, ZFAND6, SFPQ, ZNF212, TMEM131, DMAP1, RBL1, RALGPS2,
CCDC121, ZZZ3, RTTN, SMAD4, MRPS5, AGBL2, PRMT9, SRSF11, TMEM67, ZCCHC4, IVNS1ABP, LYPLA2, TXN2, NODAL, RPN1, FAM32A, GTF3C4, PRDM10, MST1R, SMARCD3, SCD5, PPP4R3B, DNM1L, AURKA, SRSF5,
SNORD54, RAB3B, CYFIP2, ZNF678, SP2, MMADHC, EPM2AIP1, POLR3H, COQ4, RPL39, PSMA5, ZCCHC7, CYCS, MME, CPQ, BBS9, USP5, PYROXD1, FLVCR1-DT, PI4KA, PCDHGB1, FBXL20, UBAC2, MIPOL1, RPL36,
AMZ2P1, HENMT1, DDX55, TG, HSPB2, ATP6V1D, UTP14A, FLJ37035, ZNF501, LOC100506368, CSDC2, DHRS12, DCLRE1B, SNRPE, LXN, THNSL1, SYT14, MAP1LC3B, MIR130A, GCA, PFDN5, ARIH1, CHADL, DHRS4, SLC38A7,
DCAF10, CEP164, FAH, MIR31HG, QTRT2, KANSL1L, CHUK, BTN3A2, IARS1, SNRPD1, MRPL2, CIAO1, MRPL46, SRSF3, MRPL17, TP53, CACNB4, LMBR1L, ZFAND2B, TAF1C, ATP6V0B, SCG3, FAM171B, PARD6B, ZFYVE27,
MRE11, ANKHD1-EIF4EBP3, PCDHB15, HNRNPC, SREK1, MBNL1, MAEA, ZNF26, NFAT5, TRMT11, TPT1, SELENOK, E2F5, NDUFA2, KBTBD2, RIPOR2, B3GALT6, TUBG1, GOLGA8B, WDHD1, PAK2, CCDC13, SNORD77, CHST12, YLPM1,
PRKAB1, SNX29, YRDC, LOC155060, SPAG16, XRRA1, SLC39A10, TMPRSS5, LOC441242, CPT2, COG8, HAUS4, UQCC3, UBN2, MIR670, LETM1, ADCY2, PCNX2, PGM2L1, NOP2, PRDX5, SRPRA, CALU, NADK2, SCNM1,
ARID4B, NAA30, FAM185A, LIPT1, CCDC180, MIB2, ANKRD50, ERCC6L2-AS1, PAICS, SLC35G1, ZNF655, C18ORF21, DPYSL3, CXCL3, YEATS4, SYNPR, NAXE, ZNF74, FEM1A, PRKCSH, PIP4K2C, DNAJC18, ALG3, ZMAT4, ZFP14,
DONSON, FDXACB1, DYNC1LI2, CPSF4, SERAC1, LARP4, TNPO3, JAK1, PSMD10, WDR3, MSL2, FSTL5, CSTF3, XPNPEP3, CBR3, KCNB1, CCDC87, SLC25A10, CUL1, PDE1B, PKN1, MIR1260B, ACADSB, LPAR2, ZSCAN25,
STK39, COX20, EIF4EBP1, FAAP24, TADA2A, RTKN2, ATP6V1E1, DMAC2L, MGC12916, FNBP1L, MBD5, PRMT8, GATB, TIMM22, GNG2, OLFM2, NUDT21, ANAPC10, LYST, ERH, PIK3R3, RWDD4, ZNF132, EXOC3L4, PRDX6,
CCDC163, PTGS1, MYL2, OXTR, SLC12A9, GOLGA1, WDR89, LRRC38, TM4SF19-DYNLT2B, RPL17, SANBR, FAM3C, DZIP3, PNPLA4, PELI2, COQ5, RB1CC1, NUP58, SPCS3, PTBP1, TMEM116, ISOC1, TMEM167B, GTSE1-DT, FAM13B,
DLX5, EEF1AKMT1, RETREG3, SELENOF, KLC2, RAB10, SMPD4, CRCP, SBK1, CASC3, ZMPSTE24, ZNF559-ZNF177, APOM, CCNG2, BRPF3, CDC42SE1, CKB, RXYLT1, NAF1, ARMC1, ERRFI1, CLSTN3, PTDSS1, GNA13, EI24,
SCFD1, ABITRAM, UGCG, GRIPAP1, DNAJB2, EDEM3, ZNF207, PEX1, PPIB, NUS1, EBP, EPRS1, ZNF385B, CXCL2, LIMD2, BASP1, TOGARAM2, DNAJC13, GNA12, PI4K2B, PUDP, GLI4, ALG13, ADAM9, PPP2R3C,
ZNF418, TENT2, ADAM10, CNOT1, TARBP1, HDIP1, SDCCAG8, XPA, STAM2, CEP78, CCDC122, PDE7A, HAUS6, THAP9, RCHY1, STAT1, KLHL12, NPRL3, PPP2CA, NDUFAF1, ELOVL7, MIR3690, RPS27L, UBXN1, ABCA1,
SNX32, NUP210P1, KPNA6, SMC5, CASP8AP2, FEZF2, MIER3, COX4I1, FN3K, SETDB2, EIF5A2, RTF1, PDGFRA, EIF3G, DNAH7, RBM26, KIF7, ZNF615, MYO10, FABP5, G0S2, CCDC90B, ACAD11, MET, GLIS3,
TBC1D23, RAB39B, CLCN2, KRCC1, SH2D4A, ULK2, EIF4EBP3, UQCRC2, SSBP1, FAM133B, DHX40, SARS2, LOC100506314, CTTNBP2NL, ACADS, ZNF16, AGPS, PDCD7, SLC8A3, MICOS10, WDR75, NHSL2, MIR192, ZCRB1, COBLL1,
ADGRG6, MRPL48, ZNF280D, SLC11A2, GNAI1, LINC00160, NDUFAF7, ZFP82, PRMT5, CHGB, TMEM128, PCLO, AKAP8L, SLC7A9, PIGM, SPDYA, UBE2D2, USP6NL, ANKRD46, PSMD11, MINDY4, ERI1, PIK3R1, EFCAB10, PLOD3,
EDC4, CCDC28B, SLC22A4, PSMB7, FAM86C1P, KBTBD6, SPIN3, H19, TBCEL, IFT56, STK17A, GDF6, PTRHD1, EXOC4, FASTKD2, C6orf141, BAMBI, RAP2C, HYKK, NCAPD2, FRY, PITX1, LSS, SGCE, TASOR,
RAB33B, BRAP, PPM1D, LATS2, EXO5, PON2, ELP3, ATXN3, PURA, RASSF9, INAFM1, CCDC88A, MNX1, LINC00526, LANCL1, UTP3, UBAP1, ZER1, CENATAC, ZNF454, DTNB, KIF14, RMI1, CFAP43, BYSL,
BCL9, ZNF292, TMEM268, RHOJ, WDR12, RPS26P11, KCTD3, NOLC1, CCT7, DIAPH2, FLAD1, H2BC26, ADAR, ING2, CAPNS1, NCEH1, SEC23IP, SNORA26, IKZF5, NUP153, SPATA7, DPY19L2P2, BCKDHA, RPLP1, ALDH3B1,
EIF2A, FIP1L1, ATG14, ABCC5, KNOP1, SUGCT, GFM1, SDHAF3, ITPKA, IFT22, FRYL, H2BC18, MRPL49, NR2C2AP, CDK5RAP1, AZIN1, CARINH, RALA, FAM47E-STBD1, CPNE8, SOX15, CACNB2, WDR26, DDIT4L, ORC5,
LINC00467, ZBED5, COMMD5, VWDE, SPRED1, FBXW4, NAPRT, CNIH1, ATP1B3, GCN1, STXBP4, MYO1D, IFT20, CSPG5, MIR1539, CYRIB, LOC100288846, GALK2, CDX4, EIF4A3, GCC2, ZNF189, GSTO1, KICS2, TMEM222,
ST8SIA6, S1PR3, ABI1, STYXL2, SPCS1, ZNF830, MICOS10-NBL1, RBM19, TAF9B, LSM3, PIANP, ZNF429, FAM156A, CCDC6, ZNF586, STIL, TNFSF12-TNFSF13, CLHC1, CD302, ZNF133, LRRC46, RFC1, CEP89, LRRC49, DNAJC11,
SETD5, MICU1, METTL18, PIGG, PARD3B, SERTAD3, SNX16, RPS25, SFSWAP, NDUFAF6, DGKE, PPM1L, ZNF644, SNORD100, PHC3, M6PR, TWNK, ZNF672, GREB1L, TMEM161B, MRPS16, KLHL5, MIR3655, SUPV3L1, DPF2,
CNNM2, MIR4274, KIF23, DORIP1, SENP5, UFC1, ADARB2, LYPD6, ANKRD36B, TRMO, ZNF621, LOC145837, LOC286190, MDH1B, CPSF2, BZW2, CCDC59, MAP3K4, SEPSECS, MIR378D1, BIRC2, PLPBP, METTL25B, REEP2, TMEM41A,
CDCP1, PRKAA1, WFDC2, ZBTB20, ANKRD33, KIF20A, FLYWCH2, ZNF682, TYW3, KLHDC1, N4BP2L1, WDSUB1, MRPL9, RREB1, TTC19, CALM2, CSRP2, SRSF2, MPO, HYCC2, CXCR5, DERL1, COLCA1, C16orf96, CRKL,
SIVA1, TSNAX-DISC1, SLC35A3, ANKIB1, TASOR2, SNRNP48, METTL5, ERICH6, ZNF141, ZDHHC16, GBA1, SLC35G2, SLC12A8, POLG, NAGA, PHF5A, NIN, HAS2, C15orf61, ARMC8, GPHA2, CCNYL1, NOL8, EIF4A2, KIAA1958,
TTK, RELL1, MEAF6, UTP6, KLF4, HSPBP1, H3P6, BTRC, WTIP, IDH2, PLEKHM3, STAMBPL1, PRPF40B, ETV1, MRPS24, ZNF528, ATRAID, EED, SMG7-AS1, ANKRD13C-DT, ZNF605, ALOX12, COQ10B, LEO1, RPS7,
PRSS22, PPWD1, CD59, HIGD2A, ARL4A, SUPT16H, ZGRF1, POP4, NECAP1, DNAH14, BLM, KCNA2, MIR4692, LRFN5, CTSF, LOC285074, STK17B, ATMIN, COASY, SPRY2, NDUFA1, OPN1SW, OSBPL8, LRRC57, SGPL1,
NEXN, SHISA2, COG7, APP, STEAP1, DCTN1, URB2, RHBDD2, RNASET2, TTC32, GPX1, ZNRF3, RIOX2, FAM219A, MIR324, RNF181, ANXA7, MAP3K7, CAMK2B, TMEM39A, ZC4H2, FBXO11, TATDN1, ADCY9, CDKL2,
ESCO1, KIAA0040, VPS13C, RAB20, MIR378C, MON1B, NIPBL, LPIN1, CASC2, RIMOC1, MIR1827, FGF21, DESI1, CATSPERE, TM2D3, REV1, ACOT13, NIPAL1, LRCH1, FAM3A, LSM14A, RNF125, CCNH, MEX3D, MAK16,
RAB3GAP1, HDHD5-AS1, MRPL50, CACUL1, RAD51, EPS8L1, COA6, OSBPL1A, RPL36AL, TMEM70, PMM1, AUP1, PROX2, SNORD80, HSPD1, FAM168A, ARL2BP, SUPT7L, POC5, DISP1, SLC25A32, ATAD2, ECI1, CAPN11, HERC4,
ATG101, CYB561D2, SNF8, OGFOD1, OGG1, CUL3, SFXN2, IFIT1, NSMCE2, ALDH18A1, ATP6V0E1, CMTM3, FBXO42, HGSNAT, ATP6V1B2, PRKAR2B, EIF5B, LRIF1, CEP76, IGLON5, TSPYL2, MIR3660, RBM8A, ATP5F1C, METTL2B,
WDR11, KDSR, PCYT1B, FAM149A, ZNF154, MIR3646, HACD1, MLLT11, CRYBG1, RICTOR, LINC01547, MTA3, HMBS, PEX7, NIPA2, VRK2, CLIC4, MPLKIP, LCORL, PXMP4, CCNB1, G3BP1, NEFM, ZFP1, NUP98,
PBK, MIR1538, LRRC4, CCT2, CAHM, BAG1, DBH, CCNI, TWSG1, CNOT7, CAPRIN1, TOR1AIP1, SUCO, COX7A2, HNRNPD, ALDH5A1, CD177, PSMA4, PTGR2, XRN1, EDRF1, CLPTM1, ATP5PB, HSDL1, SSTR4,
POLA2, LYSET, ELOVL6, ORAI3, BLOC1S6, RASGEF1B, PPME1, HMGN1, CIDECP1, PUM3, PNPO, EVC2, DMC1, TBC1D25, SEMA6A, TMEM147, SLC9B1, NACAD, PCOTH, EXO1, KCNA6, FBXO30, MRPL3, SFT2D2, PPID,
RFX5, RDH13, SPECC1, ESPNL, NGDN, CASP9, SLC5A1, SLC25A14, FBXO7, BAZ2B, SUMF1, DCAF12, ZNF737, AKR1A1, NUSAP1, HIBADH, TMEM59, GIN1, SMG7, MTHFD2L, UBFD1, MALT1, BCCIP, ZNF677, FBXW8,
MAPK4, CD300C, TIGD1, KLHL8, JPT1, HMGXB3, TIA1, CD52, ITPRID2, OPA1, ZDHHC5, EDC3, TUFM, ZNF276, FTH1, H4C3, TPK1, ARMCX6, CRYGN, GBE1, CEP85, RBM48, PSIP1, ZNF333, EIF3E,
COPS2, DNTTIP2, LRRC15, PRIM2, TXNDC16, C3orf38, NKIRAS1, AKAP11, SLC25A12, PFDN1, ATP2A2, ERC1, SYNE3, C1orf53, DERA, ZNF45, ARL5B, CMPK1, ATM, GNL3L, SLC6A12, HSDL2, IRAK4, BBS10, RPSA2,
NADSYN1, RASSF3, NUDCD3, TMEM144, DCUN1D2, RFX3, PTBP3, AP3S1, RANBP9, FBXO27, PNN, KLHL4, ME1, CR1, PALS1, EEA1, CLXN, RGS9BP, FAM171A1, AVEN, ZNF548, CHST4, PRAF2, PET100, DDX51,
TIPRL, ATXN1L, EXOC3-AS1, UBE2Q2P1, NMB, SGF29, CPSF6, TSEN2, LYRM7, NDOR1, TRANK1, VKORC1L1, STK36, FMR1, TPX2, SLC6A11, DHX15, ILF3, ZNF304, ALDH9A1, CDK12, ACTL6A, PEX39, FMC1, C19orf12,
ARPC2, ADAMTS19, PPP2R5E, DQX1, PLOD1, SCAF11, TLE1, DDX6, POLR1E, NFKBIB, HNRNPM, SETD3, TSLIG1, P2RX4, PEAK1, MGAT2, ZNF709, SPEF1, PGAP2, COP1, GANC, ATP6V1C1, TMEM243, RBM33, HECTD1,
SHTN1, RGS22, LYRM2, HS3ST3B1, RBM39, JHY, DPY19L2, OXCT1, NIPSNAP3B, MIR4727
